microRNA set: immunological synapse (GO:0001772)
Species: Rattus norvegicus
Database: miEAA, GO Annotations indirect mature

microRNAs (1):
rno-miR-221-5p
